Transcription factor: FAM200B (zinc finger BED-type containing 11)
Species: Homo sapiens
Database: ChEA3 tissue library, endocrine glands
Content: genes co-expressed with the factor in samples of this tissue

Co-expressed genes (300):
RP11-400K9.1 OR6R2P AC092798.2 PMS1 RP11-392P7.1 RPL21P4 RPL36AP13 RPL21P40 RP1-228P16.1 RP11-221H10.2 RP11-83M16.3 RP11-20O24.4 RP3-522P13.1 AP000620.1 LYLDT1 DCP1B RP11-615I16.1 RPL21P75 RP11-70F11.2 RPL6P8 ESD AQP11 AC073551.1 SUB1 RPL9P18
AC007906.1 AC008810.1 AL135745.1 RPS26P2 RPL5P32 RP11-366M4.1 AC009414.1 PYURF RPL21P42 RP1L1 HNRNPA1L3 CTC-329H14.1 NPM1P31 RPL7AP3 AC109829.2 C1D CTD-2248H3.1 CTB-31N19.4 RPL36AP29 RPL17P20 CTC-550B14.1 CTD-2325A15.3 AC005300.5 AC007041.2 RPL35P4
CTD-3105H18.14 RPL5P14 RPS3AP43 SNRPC EIF4BP5 RP11-219G10.1 AC010412.1 AC022405.1 EEF1E1-BLOC1S5 AC024937.4 PRELID1P4 CBX3P2 RPL31P1 TUBB3P1 AL022237.3 PATE2 EEF1GP5 RP11-126D17.1 UBE2J2 RP11-428L21.2 GAPDHP67 RPL36P16 RPSAP46 RPL23AP3 MEIG1
TMEM60 RP11-561N12.2 RP11-362F19.2 RP11-809N15.3 MRPL39 RPL7P13 RP11-561B11.1 FAM169BP CLEC18C BTF3L4P2 RP11-244J10.1 ZNF72BP RP4-612B18.1 AC007163.1 PDSS1 RPL21P123 DNAJA1P3 RPL30P14 CCDC39 RPL26L1 MRPL21 C1orf54 OR7E162P CCN6 RP3-347M6.1
OSTCP1 RPS7P3 CFL1P4 RPL32P34 RPL10P5 EIF1P7 RP11-389O22.4 CCDC82 MSL3B RP11-141C7.3 AC007383.6 RP1-95L4.3 AC104634.3 RP11-568J23.1 EEF1GP4 DNM1P46 RPL30P11 MTF2 OR2H1 POU5F1P2 RP11-98E6.1 GAPDHP25 REXO1L6P AC005102.1 RP11-364B14.3
CTD-3214H19.12 CSRNP2 RP11-218F4.2 RP11-480I12.9 RHOXF1P2 SFXN4 VN1R2 CTD-2583A14.11 ANKRD13C-DT SC22CB-1E7.1 RPL35AP33 CTC-448F2.3 SYCN RPL23AP61 RPA3 MCF2 METTL5 RP11-678D18.1 FCF1P3 AC024937.6 HNRNPA3P11 RP11-386M24.4 RPL7P37 RP11-99A14.1 RP11-451M19.2
RP1-146I3.1 RPL10AP5 RP11-1217F2.1 RP11-360D2.2 RPL21P66 PCDHGA1 TRGV7 RPL23AP88 ZCWPW2 FMO8P RPS13P2 RPS3AP39 CLEC20A RP11-498M14.2 RPL36AP53 RP1-140J1.4 RP11-432B6.1 RP11-413E6.11 RP11-483K5.2 RAD51AP1P1 USP12PX RPS3AP50 RP11-372E1.1 SERPINB10 NPM1P51
RP11-430C1.2 LAPTM4BP1 PDCD5P2 PMCHL1 RPSAP55 RPL18P11 MED28P4 RP11-61F5.1 NR1I2 RP11-963H1.1 OR8S1 MYL12BP1 CTD-2349P21.1 RP11-578F21.3 RPL3P13 ELOCP2 RP11-298A10.1 RPL23AP16 ARID3C RP11-224O19.5 GLYATL2 CTD-2510F5.6 SMDT1 IL17RB MTCO3P11
RP11-344H11.5 RPL24P8 STARD6 CTC-432M15.3 KCNMB3P1 BEX2 HSD17B7P2 IL17B RP11-231P20.6 RP11-560I19.2 RP11-165H4.2 OR7A17 FOXR1 RP11-147I11.1 FAM27D1 RP3-461P17.6 PCGF1 GS1-21A4.2 BRIX1 RPL30P3 RPS27P20 HSP90AA5P RP5-849L7.1 RP11-136H13.2 RPL23AP27
AC007390.4 ARPC4 HSPE1P23 RPL23P10 CTC-425K20.1 RPL12P5 RP11-616L12.4 RPS3AP42 RP11-484D4.3 RP11-453D16.1 AHCYP3 RP11-4M23.7 HIGD1AP3 FOXH1 RPL5P18 RPL7P55 MTND6P19 SPCS2P3 RP11-219H23.1 HMGN2P41 TRMT112P6 HMGB1P26 RP1-249H1.3 RP11-26H16.1 RP11-293D9.2
RP11-321A17.3 PAQR9 CTD-3193K9.1 RP11-337C18.4 AP1B1P1 CICP18 PSMC1P6 SNRPCP6 BCRP4 RPS20P1 OSTCP5 PPIAP1 RP1-212G6.4 MTND5P21 DPH5 RP11-166N6.1 ASB10 OR1J1 RPSAP25 MTND5P14 RP11-45P15.2 SNRPGP5 ZAR1L CTD-2299E8.1 RPL23AP49
RP11-552E4.2 RPS18P9 NDUFB11 TTLL2 TMEM256P2 RP11-574M7.2 EGLN3P1 RSL24D1P11 RP11-478C6.5 RP11-267M23.6 SLC44A3 AMHR2 RP11-72H11.1 PRAMEF17 RP11-522B15.1 RPS3AP30 RP11-24M17.3 SAMM50 ZMAT5 RPLP2P1 BCAP31P1 HIGD1AP14 MED28P8 NXNL1 SUPT4H1P1
